GO term: stereocilium base
Species: Xenopus tropicalis
Database: Gene Ontology annotations
Description: The tapered base of the stereocilium adjacent to where it joins the hair cell body. This region contains a rootlet comprised of bundled actin filaments which spans the joint and stabilizes the stereocilium.
Identifier: GO:0120044
Synonyms: stereocilium taper
Parent terms: is a cellular anatomical structure; part of stereocilium
Aspect: cellular component
Evidence codes: IBA biological aspect of ancestor

Genes annotated directly (1):
- grxcr2 (glutaredoxin, cysteine rich 2): is active in, IBA
